Intestinal cells, Gut
Homo sapiens, singleCellBase

Subtypes: Intestinal epithelium; Intestinal ucosa
Papers: Single-Cell Genomic Characterization Reveals the Cellular Reprogramming of the Gastric Tumor Microenvironment
Tissue: Gut

Markers, PMID 32060101 (1):
- MUC2 (mucin 2, oligomeric mucus/gel-forming)

Markers, PMID 32060101 (5):
FABP1 MUC13 REG4 SPINK4 TFF3
